Decreased Ovulation Rate MP:0003355
Mus musculus, Enrichr library MGI Mammalian Phenotype Level 4 2024

Set type: genes associated with a phenotype
Resource: http://www.informatics.jax.org/

Genes (23):
- Olfm1 (olfactomedin 1)
- Ghr (growth hormone receptor)
- Sh2b1 (SH2B adaptor protein 1)
- Pabpc1l (poly(A) binding protein, cytoplasmic 1-like)
- Lipc (lipase C, hepatic type)
- Adamts1 (ADAM metallopeptidase with thrombospondin type 1 motif 1)
- Prlr (prolactin receptor)
- Kdm3b (KDM3B lysine (K)-specific demethylase 3B)
- Nos3 (nitric oxide synthase 3, endothelial cell)
- Wt1 (WT1 transcription factor)
- Gas2 (growth arrest specific 2)
- Csf1 (colony stimulating factor 1 (macrophage))
- Agpat1 (1-acylglycerol-3-phosphate O-acyltransferase 1)
- Mfsd12 (major facilitator superfamily domain containing 12)
- Cftr (CF transmembrane conductance regulator)
- Rspo2 (R-spondin 2)
- Esr1 (estrogen receptor 1 (alpha))
- Ptgs2 (prostaglandin-endoperoxide synthase 2)
- Nos1 (nitric oxide synthase 1, neuronal)
- Hr (Hr, lysine demethylase and nuclear receptor corepressor)
- Ptger2 (prostaglandin E receptor 2 (subtype EP2))
- Esr2 (estrogen receptor 2 (beta))
- Gja1 (gap junction protein, alpha 1)
